attachment of spindle microtubules to kinetochore
Gallus gallus, Gene Ontology annotations

The process in which spindle microtubules become physically associated with the proteins making up the kinetochore complex.

Identifier: GO:0008608
Synonyms: attachment of spindle microtubules to chromosome; kinetochore-microtubule attachment; microtubule anchoring at kinetochore; spindle chromosome attachment; spindle kinetochore attachment
Parent terms: is a cell cycle process; part of metaphase chromosome alignment
Child terms with annotated genes: sister chromatid biorientation (2); attachment of mitotic spindle microtubules to kinetochore (10)
Aspect: biological process
Evidence codes: IBA biological aspect of ancestor; IEA electronic annotation

Genes annotated directly (6):
- ABRAXAS1 (abraxas 1, BRCA1 A complex subunit): involved in, IBA
- ABRAXAS2 (abraxas 2, BRISC complex subunit): involved in, IBA; IEA
- CEP57 (centrosomal protein 57): involved in, IBA
- KNL1 (kinetochore scaffold 1): involved in, IEA; IBA
- TEX14 (testis expressed 14, intercellular bridge forming factor): involved in, IEA; IBA
- ZNF207 (zinc finger protein 207): involved in, IBA; IEA

Genes annotated directly: involved in, IEA (5):
CENPE, NDC80, NUF2, RAB24, SPC25

Further genes annotated to more specific terms (8):
- CDT1 (chromatin licensing and DNA replication factor 1)
- SEH1L (SEH1 like nucleoporin)
- RB1 (RB transcriptional corepressor 1)
- MIS12 (MIS12, kinetochore complex component)
- CENPC (centromere protein C)
- CHAMP1 (chromosome alignment maintaining phosphoprotein 1)
- MAPRE1 (microtubule associated protein RP/EB family member 1)
- SKA3 (spindle and kinetochore associated complex subunit 3)
